abnormal golgi apparatus morphology
Mus musculus (genes given as human orthologs), Harmonizome dataset MPO Gene-Phenotype Associations

any structural anomaly of the compound membranous cytoplasmic organelle of eukaryotic cells, consisting of flattened, ribosome-free vesicles arranged in a more or less regular stack; Golgi apparatus processes proteins produced on the ribosomes of the rough endoplasmic reticulum; such processing includes modification of the core oligosaccharides of glycoproteins, and the sorting and packaging of proteins for transport to a variety of cellular locations (Mammalian Phenotype Ontology, MP_0011743)

Link: http://www.informatics.jax.org/searches/Phat.cgi?id=MP:0011743
Set type: phenotype
Association: gene-phenotype associations from phenotyping studies of knockout mice
Measurement: association by various assays depending on phenotype

Genes (3):
ATP2C1, USO1, TBC1D20
